Organism: Homo sapiens
Source: miEAA, GO Annotations indirect mature

microRNAs (9):
hsa-miR-218-5p, hsa-miR-3121-5p, hsa-miR-335-5p, hsa-miR-3671, hsa-miR-4762-5p, hsa-miR-500a-5p, hsa-miR-501-5p, hsa-miR-607, hsa-miR-616-3p

microRNA set: follicle-stimulating hormone signaling pathway (GO:0042699)
